Organism: Homo sapiens
Source: Probes & Drugs

Targets (23):
- ADRA1B (adrenoceptor alpha 1B): biochemical pActivity 5.45
- CHRM1 (cholinergic receptor muscarinic 1): antagonist; cellular pActivity 6.43; drug target
- CHRM2 (cholinergic receptor muscarinic 2): antagonist; biochemical pActivity 6.22; cellular pActivity 6.11
- CHRM3 (cholinergic receptor muscarinic 3): antagonist; cellular pActivity 6.61
- CHRM4 (cholinergic receptor muscarinic 4): antagonist; cellular pActivity 6.57
- CHRM5 (cholinergic receptor muscarinic 5): cellular pActivity 5.92
- CYP2D6 (cytochrome P450 family 2 subfamily D member 6 (gene/pseudogene)): biochemical pActivity 6.9; cellular pActivity 6.49
- DRD1 (dopamine receptor D1): biochemical pActivity 4.9
- DRD2 (dopamine receptor D2): cellular pActivity 5.72
- DRD3 (dopamine receptor D3): biochemical pActivity 5.67; cellular pActivity 5.88
- HTR1A (5-hydroxytryptamine receptor 1A): biochemical pActivity 5.16
- HTR2A (5-hydroxytryptamine receptor 2A): cellular pActivity 5.86
- KCNH2 (potassium voltage-gated channel subfamily H member 2): biochemical pActivity 4.8
- KDM4E (lysine demethylase 4E): biochemical pActivity 4.7
- LMNA (lamin A/C): biochemical pActivity 4.7
- MAPK1 (mitogen-activated protein kinase 1): biochemical pActivity 4.4
- OPRM1 (opioid receptor mu 1): biochemical pActivity 4.6
- SCN1A (sodium voltage-gated channel alpha subunit 1): biochemical pActivity 5.47
- SCN2A (sodium voltage-gated channel alpha subunit 2): biochemical pActivity 5.47
- SCN3A (sodium voltage-gated channel alpha subunit 3): biochemical pActivity 5.47
- SIGMAR1 (sigma receptor chaperone 1): cellular pActivity 6.78
- TAS2R13 (taste 2 receptor member 13): agonist
- TAS2R20 (taste 2 receptor member 20): agonist

Compound: DIPHENIDOL
